Structure: accessory olfactory bulb anlage mitral cell layer
Species: Mus musculus
Database: Alliance of Genome Resources curated wild-type expression
Identifier: EMAPA:36585
Parent terms: part of accessory olfactory bulb anlage
Aspect: anatomical structure

Genes expressed here (5):
- Cdh10 (cadherin 10): (TS23, RNA in situ) PMID:17278136
- Cdh11 (cadherin 11): (TS23, RNA in situ) PMID:17278136
- Cdh13 (cadherin 13): (TS23, RNA in situ) PMID:17278136
- Cdh2 (cadherin 2): (TS23, RNA in situ) PMID:17278136
- Cdh6 (cadherin 6): (TS23, RNA in situ) PMID:17278136
